Gene list: steroid biosynthetic process
Species: Homo sapiens
Database: Harmonizome dataset GO Biological Process Annotations 2025
Description: The chemical reactions and pathways resulting in the formation of steroids, compounds with a 1,2,cyclopentanoperhydrophenanthrene nucleus; includes de novo formation and steroid interconversion by modification. (Gene Ontology, GO_0006694)
Link: http://amigo.geneontology.org/amigo/term/GO:0006694
Set type: biological process
Association: gene-biological process associations from curated gene annotations
Measurement: association by literature curation

Genes (26):
AKR1C3 CD163L1 CH25H CYP17A1 CYP19A1 CYP21A2 CYP51A1 DHRS11 FAXDC2 FDFT1 FDXR HMGCR HSD17B1 HSD17B3 HSD3B1 HSD3B2 LMBR1 MSMO1 PMVK PRKAG2 PRLR RDH8 SQLE SRD5A1 SRD5A2
SYCP2
